LAD1
Homo sapiens, miEAA, NPInter mature

microRNAs (11):
hsa-miR-1200, hsa-miR-140-3p, hsa-miR-3065-3p, hsa-miR-361-3p, hsa-miR-374a-3p, hsa-miR-380-3p, hsa-miR-384, hsa-miR-4251, hsa-miR-4263, hsa-miR-4324, hsa-miR-555
